EVC (Homo sapiens): relations recorded in curated interaction databases

EVC interacts with HNF4A (BIND) [PMID 14988562]; HNRNPL (BioGRID) [PMID 28611215]; NXF1 (BioGRID) [PMID 22658674]; SHMT2 (BioGRID) [PMID 22658674]; UBTF (IntAct/BioGRID) [PMID 30021884]; VIRMA (BioGRID) [PMID 29507755].